Organism: Caenorhabditis elegans
Source: Alliance of Genome Resources curated wild-type expression

Genes expressed here (37):
- vab-3 (Paired box protein 6 homolog): (L4 larva Ce, in situ reporter) PMID:32814896
- ceh-44 (Homeobox protein cut-like ceh-44): (L4 larva Ce, expression assay) PMID:32814896
- lin-41 (Protein lin-41): (Nematoda Life Stage, expression assay) PMID:35622497
- acr-5 (Acetylcholine receptor subunit alpha-type acr-5): (Nematoda Life Stage, in situ reporter) PMID:33378642
- unc-62 (Homeobox protein unc-62): (L4 larva Ce, in situ reporter) PMID:32814896
- nsy-7 (Transcription factor nsy-7): (L4 larva Ce, in situ reporter) PMID:32814896
- ceh-18 (Homeobox protein ceh-18;POU domain protein): (L4 larva Ce, in situ reporter) PMID:32814896
- ceh-89 (Homeodomain-only protein): (L4 larva Ce, expression assay) PMID:32814896
- ceh-100 (Homeobox domain-containing protein): (L4 larva Ce, expression assay) PMID:32814896
- ceh-30 (Homeobox protein ceh-30): (L4 larva Ce, in situ reporter) PMID:32814896
- ceh-20 (Homeobox protein ceh-20): (L4 larva Ce, expression assay) PMID:32814896
- acr-2 (Acetylcholine receptor subunit beta-type acr-2): (Nematoda Life Stage, in situ reporter) PMID:33378642
- ace-2 (Carboxylic ester hydrolase): (Nematoda Life Stage, in situ reporter) PMID:26705699
- unc-3 (Transcription factor unc-3): (Nematoda Life Stage, expression assay) PMID:31902393
- exc-7 (RRM domain-containing protein): (newly molted young adult hermaphrodite Ce, expression assay) PMID:32550450
- dbl-1 (Protein dbl-1): (Nematoda Life Stage, in situ reporter) PMID:9847238
- ceh-38 (Homeobox protein ceh-38;One cut domain family member): (L4 larva Ce, in situ reporter) PMID:32814896
- ceh-82 (Homeobox domain-containing protein): (L4 larva Ce, in situ reporter) PMID:32814896
- unc-6 (Netrin unc-6): (Nematoda Life Stage, in situ reporter) PMID:8562088
- pag-3 (Zinc finger protein GFI1 homolog pag-3): (Nematoda Life Stage, immunohistochemistry) PMID:11923211; (Nematoda Life Stage, in situ reporter) PMID:9169852
- cho-1 (High-affinity choline transporter 1): (Nematoda Life Stage, in situ reporter) PMID:26705699
- ceh-41 (Homeobox domain-containing protein): (L4 larva Ce, in situ reporter) PMID:32814896
- del-1 (Amiloride-sensitive sodium channel subunit alpha;Degenerin del-1): (L2 larva Ce, in situ reporter) PMID:28677525; (adult Ce, in situ reporter) PMID:28677525; 2 more
- flp-3 (TPLGTMRF-amide): (dauer larva Ce, in situ reporter) PMID:33378642
- ceh-74 (Homeobox domain-containing protein): (L4 larva Ce, in situ reporter) PMID:32814896
- lin-39 (Homeobox protein lin-39): (Nematoda Life Stage, in situ reporter) PMID:35226663; (Nematoda Life Stage, expression assay) PMID:31902393; 1 more
- ceh-48 (One cut domain family member): (L4 larva Ce, in situ reporter) PMID:32814896
- zfh-2 (Zinc Finger and Homeobox;Zinc finger homeobox protein 4;Zinc finger protein): (L4 larva Ce, expression assay) PMID:32814896
- ceh-39 (Homeobox protein ceh-39): (L4 larva Ce, in situ reporter) PMID:32814896
- bnc-1 (Basonuclin zinc finger protein homolog): (larva Ce, expression assay) PMID:28677525; (adult Ce, expression assay) PMID:28677525
- unc-17 (Vesicular acetylcholine transporter unc-17): (Nematoda Life Stage, in situ reporter) PMID:26705699
- mab-5 (Homeobox protein mab-5): (L4 larva Ce, in situ reporter) PMID:32814896
- ceh-58 (Homeobox domain-containing protein): (L4 larva Ce, expression assay) PMID:32814896
- ceh-88 (Homeobox domain-containing protein): (L4 larva Ce, in situ reporter) PMID:32814896
- ceh-12 (Homeobox domain-containing protein;Homeobox protein ceh-12): (L4 larva Ce, in situ reporter) PMID:32814896; (Nematoda Life Stage, in situ reporter) PMID:17289921
- cfi-1 (AT-rich interactive domain-containing protein cfi-1): (adult Ce, in situ reporter) PMID:28677525; (larva Ce, in situ reporter) PMID:28677525
- ceh-21 (Homeobox protein ceh-21): (L4 larva Ce, in situ reporter) PMID:32814896

Structure: VB6
Ventral cord motor neuron, innervates ventral body muscles
Identifier: WBbt:0004633
Parent terms: is a ventral cord neuron; is a VB neuron
